HIST1H2BJ
Homo sapiens, miEAA, NPInter precursor

microRNAs (2):
- hsa-mir-3176
- hsa-mir-320a
